Relations of Homo sapiens HNRNPC in MSigDB transcription factor motif sets, through Pathway Commons

HNRNPC has its expression controlled by HMGA1; LEF1; PAX4; STAT6; YY1.